Organism: Pseudomonas aeruginosa PAO1
Source: Gene Ontology annotations
Aspect: biological process
Evidence codes: IBA biological aspect of ancestor

Genes annotated directly (2):
- algG (alginate-c5-mannuronan-epimerase AlgG): involved in, IBA
- nosD (copper-binding periplasmic protein): involved in, IBA

Further genes annotated to more specific terms (1):
- PA2618 (arginyl-tRNA--protein transferase)

GO term: proteasome-mediated ubiquitin-dependent protein catabolic process
The chemical reactions and pathways resulting in the breakdown of a protein or peptide by hydrolysis of its peptide bonds, initiated by the covalent attachment of ubiquitin, and mediated by the proteasome.
Identifier: GO:0043161
Synonyms: proteasomal pathway; proteasomal ubiquitin-dependent protein breakdown; proteasomal ubiquitin-dependent protein catabolic process; proteasomal ubiquitin-dependent protein catabolism; proteasomal ubiquitin-dependent protein degradation
Parent terms: is a ubiquitin-dependent protein catabolic process; is a proteasomal protein catabolic process
Child terms with annotated genes: ubiquitin-dependent protein catabolic process via the N-end rule pathway (1)
